# alpha-ketoester reductase (NADP+) activity

Organism: Saccharomyces cerevisiae S288C
Source: Gene Ontology annotations
Aspect: molecular function
Evidence codes: IDA direct assay

Catalysis of the reaction: alpha-ketoester + H+ + NADPH = (R)-hydroxy ester + NADP+.

Genes annotated directly (1):
- YDL124W (aldo-keto reductase superfamily protein): enables, IDA PMID:15564669

Identifier: GO:0051269
Parent terms: is a oxidoreductase activity, acting on the aldehyde or oxo group of donors, NAD or NADP as acceptor
